# PMC6105712-41598 2018 31102 MOESM4 ESM.xls-Gene lists-Genes UP

Organism: Homo sapiens
Source: Enrichr library Rummagene signatures
Set type: gene sets mined from supplementary tables of open-access papers
Resource: https://rummagene.com/

Labelled up (420):
ABAT, ABITRAM, ADHFE1, ALG10, ALG10B, ANGEL1, ANKRD10, ANKRD16, ANKRD26, ARL4C, ARSB, ASAP1, ASPA, ATG10, ATP9A, ATXN3, B3GNT9, B4GALNT3, B4GALT6, BAZ2B, BBS1, BBS2, BDH2, BEST3, BEX4,
BLCAP, BMP2K, BOC, BTBD8, C1S, C2CD5, C5, CABP7, CAD, CADM2, CADPS2, CARF, CASP9, CASTOR2, CASTOR3P, CCDC8, CCL2, CCNE1, CCNYL1, CCNYL2, CCNYL3, CCP110, CDC42SE2, CDC7, CDIPT,
CDK8, CDKL5, CDKN1C, CDKN2AIP, CDNF, CECR2, CHD7, CILK1, CLDN12, CMBL, CNIH2, COIL, CPT1A, CREBRF, CRISPLD2, CSAD, CTNNA3, CTSO, CYFIP2, CYGB, CYP1B1, CYP27A1, CYP4V2, DCLRE1A, DDB2,
DDO, DDT, DDTL, DDX3Y, DENND11, DENND5B, DGLUCY, DHFR, DHFR2, DHTKD1, DIS3L, DLG2, DMXL2, DNAI3, DTNA, ECM2, EDNRA, EFCAB7, EFEMP1, EFHD2, EFS, ELOVL3, EMC9, EMP2, ENTREP1,
EPB41L2, ERFE, ERI2, ERMARD, ERO1B, EYA4, FAM120C, FAM13C, FAM216A, FAM217B, FAM8A1, FAXDC2, FBLN7, FBXO36, FDXR, FGF11, FHAD1, FLT3LG, FNDC3A, FNIP2, FOXD4, FOXD4L1, FOXD4L3, FOXD4L4, FOXD4L5,
FOXD4L6, FOXO1, FRZB, GAB1, GADD45G, GASK1B, GATM, GDNF, GJD2, GLMP, GNAT1, GPC4, GPHRA, GPHRB, GPM6B, GRAMD1B, GRK3, GRPEL2, GSTT2, GSTT2B, GUCY1B1, H1-6, H3-3A, H3-5, HACD3,
HAUS1, HBP1, HDAC4, HIP1, HMOX1, HNRNPU, HOXA5, HPS3, HSD11B2, HSD17B14, HSPA4L, HSPA9, IDNK, IGIP, IL10RB, IL1R1, IMPA2, INSR, INSYN2A, IRAK3, IRF2, IRX3, JADE2, KAT2A, KAT2B,
KBTBD3, KBTBD7, KCND2, KCNMB4, KIAA0825, KIAA1755, KIF3B, KITLG, KLF9, KLHL15, KLHL24, KLHL5, KY, LACTB2, LMBRD1, LMOD2, LONP2, LPAR4, LRRC37A, LRRC37A2, LRRC37A3, LRRC37B, LRRCC1, LTB4R2, LYZL1,
LYZL2, LZIC, MACROH2A2, MAP3K1, MAP3K12, MAPK6, MBNL3, MCUB, MED28, MEGF10, MKNK2, MMAA, MMP19, MNDA, MPPE1, MSH2, MUC20, MYOZ2, MZT2A, MZT2B, N4BP2, N4BP3, NAA38, NAP1L3, NEIL1,
NEK4, NEU4, NFIA, NFIB, NHLRC3, NIPSNAP2, NLRP1, NMD3, NOTCH1, NR1D1, NT5M, NUDT14, NUDT6, OLFML2B, OR10G4, OR10G8, OR10G9, OTOF, PABPC5, PAG1, PAPPA, PARP8, PCDHB11, PCDHB12, PCDHB13,
PCDHB14, PCDHB15, PCDHB8, PCED1A, PCGF6, PCMTD1, PCMTD2, PCYOX1, PDE3A, PGM2, PHYH, PIK3C2A, PIK3IP1, PIK3R1, PIPOX, PJVK, PLCB1, PLCXD1, PLD6, PMAIP1, PMS2, PNMA1, PODN, POLL, POU5F1,
POU5F1B, PPARA, PPARGC1A, PPIC, PPIL3, PPIL6, PPM1D, PRKN, PRMT6, PROX1, PRTG, PSMB8, PSME1, PVALB, PXK, PXYLP1, PYCARD, PYHIN1, QSER1, RAB11FIP1, RAB27A, RAB2B, RAD51C, RALGPS2, RARRES1,
RASD1, RFTN1, RFX7, RMDN2, RNASEH2B, RPS6KA3, RPS6KB1, RSBN1L, SAP30L, SAT1, SEC31B, SECISBP2, SEPSECS, SESN3, SGSM2, SHPK, SLC16A6, SLC16A9, SLC24A1, SLC25A34, SLC25A42, SLC38A3, SLC38A6, SLC38A7, SLC47A1,
SLC47A2, SLC7A4, SLF2, SMAD5, SMC6, SNRPN, SNURF, SOX4, SP4, SPOPL, SPRY1, SPX, ST3GAL5, STOX1, STX3, SULF2, SUPT3H, SVEP1, SYNE3, SYPL1, SYTL3, TAS2R14, TCEA3, TCP11L2, TFAP4,
TFB2M, THRA, THRSP, THYN1, TLCD1, TLR1, TMEM150C, TMEM245, TMOD2, TMX3, TOGARAM1, TP53INP1, TRAK2, TRIB1, TRIB2, TRMT5, TRO, TRPC1, TSPAN11, TSPYL2, TSSK3, TTC33, TUB, TUBD1, TUBGCP3,
TXNDC16, TXNRD1, TYMS, UMPS, USP16, USP49, VANGL1, VWCE, WASHC4, WDR19, WLS, ZBTB44, ZC3H6, ZCCHC14, ZDHHC20, ZFP90, ZNF117, ZNF235, ZNF260, ZNF268, ZNF383, ZNF420, ZNF45, ZNF483, ZNF484,
ZNF486, ZNF490, ZNF506, ZNF583, ZNF595, ZNF618, ZNF652, ZNF679, ZNF704, ZNF708, ZNF711, ZNF716, ZNF718, ZNF722, ZNF726, ZNF728, ZNF732, ZNF735, ZNF780A, ZNF90

Study: PMC6105712
